RBM12B (Homo sapiens): relations recorded in curated interaction databases

RBM12B interacts with AIM2 (IntAct/BioGRID) [PMID 25665578]; ANLN (BioGRID) [PMID 31586073]; AURKA (BioGRID) [PMID 32989298]; AURKB (IntAct/BioGRID) [PMID 26186194, 28514442]; B9D2 (IntAct/BioGRID) [PMID 26638075]; CACNA1A (IntAct/BioGRID) [PMID 21078624]; CASP8 (IntAct) [PMID 34591642]; CEP192 (BioGRID) [PMID 22895009]; CHMP4C (BioGRID) [PMID 31586073]; CIT (BioGRID) [PMID 31586073]; DCAF4 (BioGRID) [PMID 37689310]; DTX2 (BioGRID) [PMID 35198878]; EED (BioGRID) [PMID 24457600]; EGLN3 (BioGRID) [PMID 26972000]; EIF4B (BioGRID) [PMID 29228324, 33961781]; ESR2 (BioGRID) [PMID 29509190]; FANCD2 (BioGRID) [PMID 31180492]; G3BP1 (BioGRID) [PMID 26777405]; HDAC11 (BioGRID) [PMID 23752268]; HNRNPA1 (IntAct/BioGRID) [PMID 26496610]; HNRNPH2 (IntAct/BioGRID) [PMID 26496610]; KIF14 (BioGRID) [PMID 31586073]; KIF20A (BioGRID) [PMID 31586073]; KIF23 (BioGRID) [PMID 31586073]; LNX1 (BioGRID) [PMID 29121065].
RBM12B interacts with MAP1LC3A (IntAct) [PMID 20562859]; MATR3 (IntAct/BioGRID) [PMID 26496610]; MIR128-1 (BioGRID) [PMID 28431233]; MIR128-2 (BioGRID) [PMID 28431233]; MIR15B (BioGRID) [PMID 28431233]; MIR19A (BioGRID) [PMID 28431233]; MIR19B1 (BioGRID) [PMID 28431233]; MIR31 (BioGRID) [PMID 28431233]; MIR34A (BioGRID) [PMID 28431233]; MIR363 (BioGRID) [PMID 28431233]; MIR98 (BioGRID) [PMID 28431233]; MIRLET7A3 (BioGRID) [PMID 28431233]; MIRLET7B (BioGRID) [PMID 28431233]; MIRLET7C (BioGRID) [PMID 28431233]; MIRLET7D (BioGRID) [PMID 28431233]; MIRLET7G (BioGRID) [PMID 28431233]; MYC (BioGRID) [PMID 36424410]; NUP35 (BioGRID) [PMID 32344865]; NUPR1 (BioGRID) [PMID 32780723]; OBSL1 (BioGRID) [PMID 24711643]; PDZRN3 (BioGRID) [PMID 33961781]; PLEKHA4 (BioGRID) [PMID 31091453]; PNN (BioGRID) [PMID 34133714]; PPP1CB (IntAct/BioGRID) [PMID 26496610]; PPP1CC (IntAct/BioGRID) [PMID 26496610].
RBM12B interacts with PRC1 (BioGRID) [PMID 31586073]; PRKN (BioGRID) [PMID 35509820]; RB1 (IntAct) [PMID 34591642]; RBM10 (BioGRID) [PMID 26871637, 32296183, 34133714]; RBM39 (BioGRID) [PMID 28302793]; RBMX (IntAct/BioGRID) [PMID 30021884]; RNF20 (BioGRID) [PMID 33961781]; RNF40 (BioGRID) [PMID 33961781]; RRP1B (IntAct) [PMID 20926688]; SASH1 (BioGRID) [PMID 30480076]; SF3A1 (BioGRID) [PMID 22939629]; SNRNP40 (BioGRID) [PMID 37689310]; SQSTM1 (BioGRID) [PMID 30581152]; SRSF10 (BioGRID) [PMID 34316707]; TRIM67 (BioGRID) [PMID 36215168]; USP15 (BioGRID) [PMID 33378683].